Organism: Mus musculus
Source: miEAA, miRBase Seed family mature

microRNAs (1):
- mmu-miR-3110-5p

microRNA set: UCUGCCU
